Medullary nephrocalcinosis
Homo sapiens, DisGeNET, all sources

UMLS: C0403477
Class: Disease or Syndrome

Score 0.1 to 0.3 (5):
ENPP1, SLC34A1, CLDN16, MAGED2, CLDN19

Score below 0.1, mostly text-mined (4):
- GDNF (glial cell derived neurotrophic factor)
- PTH (parathyroid hormone)
- COQ8B (coenzyme Q8B)
- SLC34A3 (solute carrier family 34 member 3)
